mmu-miR-3095-5p
Mus musculus, DIANA-TarBase v9

Targets supported by HITS-CLIP (2):
- Stk39 (serine/threonine kinase 39)
- Antxr2 (anthrax toxin receptor 2)
